Relations of Homo sapiens SDF4 in curated interaction databases, through Pathway Commons

SDF4 interacts with ABCB7 (BioGRID) [PMID 26186194]; ABCE1 (BioGRID) [PMID 25659154]; ACAD11 (IntAct/BioGRID) [PMID 26186194, 28514442, 33961781]; ACP5 (BioGRID) [PMID 27432908]; AKAP1 (BioGRID) [PMID 34079125]; ANG (IntAct) [PMID 28777577]; ANXA7 (IntAct/BioGRID) [PMID 21900206]; APP (BioGRID) [PMID 21832049]; ARAF (IntAct/BioGRID) [PMID 25852190]; ARFGEF2 (IntAct/BioGRID) [PMID 26186194, 28514442]; ARL8B (IntAct/BioGRID) [PMID 26186194, 28514442, 33961781]; ARMC6 (IntAct/BioGRID) [PMID 26496610]; ATP2B2 (IntAct/BioGRID) [PMID 26186194, 28514442, 33961781]; B2M (IntAct) [PMID 28169297]; BCL2L14 (IntAct/BioGRID) [PMID 30833792]; BRCA2 (BioGRID) [PMID 26186194]; BRD1 (BioGRID) [PMID 31753913]; BRD4 (BioGRID) [PMID 30554943]; BRD8 (BioGRID) [PMID 31753913]; CALR3 (BioGRID) [PMID 31056421, 34079125]; CALU (BioGRID) [PMID 34079125]; CASP6 (IntAct) [PMID 32814053]; CCNF (BioGRID) [PMID 36114006]; CDKN1A (IntAct/BioGRID) [PMID 21900206]; CDKN1B (IntAct/BioGRID) [PMID 34591612].
SDF4 interacts with CHST11 (IntAct/BioGRID) [PMID 26186194, 28514442, 33961781]; CHST12 (IntAct/BioGRID) [PMID 26186194, 28514442, 33961781]; CHSY1 (BioGRID) [PMID 26186194]; CLEC16A (BioGRID) [PMID 36538041]; CLK2 (IntAct/BioGRID) [PMID 32707033]; CLU (BioGRID) [PMID 26186194]; COPB1 (BioGRID) [PMID 35831314]; CUL3 (IntAct/BioGRID) [PMID 21145461, 35563538]; DNAJB12 (BioGRID) [PMID 33957083]; DUSP21 (BioGRID) [PMID 27432908]; ERF (IntAct/BioGRID) [PMID 26186194, 28514442, 33961781]; ESR2 (BioGRID) [PMID 29509190]; FAM20C (BioGRID) [PMID 32149426]; FAM83H (BioGRID) [PMID 26186194]; FHL2 (IntAct/BioGRID) [PMID 26186194, 28514442, 33961781]; FKBP10 (BioGRID) [PMID 31536960]; FOXF1 (BioGRID) [PMID 26186194, 33961781]; FOXF2 (IntAct/BioGRID) [PMID 26186194, 28514442, 33961781]; GALNT11 (IntAct/BioGRID) [PMID 26186194, 28514442, 33961781]; GPRIN1 (IntAct/BioGRID) [PMID 26186194, 28514442, 33961781]; GRPEL1 (BioGRID) [PMID 31536960]; GTPBP6 (IntAct/BioGRID) [PMID 26186194, 28514442, 33961781]; HOOK3 (BioGRID) [PMID 33961781]; HSCB (IntAct/BioGRID) [PMID 28380382]; HSPA5 (IntAct/BioGRID) [PMID 24189400].
SDF4 interacts with IFT122 (BioGRID) [PMID 26186194]; IFT27 (IntAct) [PMID 27173435]; IGF1R (IntAct/BioGRID) [PMID 35384245]; ILK (IntAct/BioGRID) [PMID 23455922, 25852190, 32707033]; IQGAP2 (IntAct/BioGRID) [PMID 26186194, 28514442, 33961781]; IRAK1 (IntAct/BioGRID) [PMID 32707033]; ITFG1 (BioGRID) [PMID 25437307]; ITGB3BP (IntAct/BioGRID) [PMID 26496610]; KIAA1671 (IntAct/BioGRID) [PMID 26186194, 28514442, 33961781]; KIF2C (IntAct/BioGRID) [PMID 26496610]; KIRREL1 (BioGRID) [PMID 26186194]; KSR1 (IntAct/BioGRID) [PMID 26186194, 28514442]; LAMP2 (IntAct) [PMID 32814053]; LATS2 (IntAct/BioGRID) [PMID 32707033]; LRFN1 (BioGRID) [PMID 26186194]; LRRC59 (BioGRID) [PMID 34079125]; MAD2L2 (IntAct/BioGRID) [PMID 29656893]; MADD (BioGRID) [PMID 26186194]; MAPRE2 (IntAct/BioGRID) [PMID 28514442]; MGARP (BioGRID) [PMID 31536960]; MME (IntAct/BioGRID) [PMID 17342744]; MOK (IntAct/BioGRID) [PMID 23602568]; MPC2 (BioGRID) [PMID 33961781]; MTFR1L (IntAct/BioGRID) [PMID 26186194, 28514442, 33961781]; MTO1 (IntAct/BioGRID) [PMID 26186194, 28514442, 33961781].
SDF4 interacts with MYC (IntAct/BioGRID) [PMID 21150319, 26496610]; MYO9B (IntAct/BioGRID) [PMID 26186194, 28514442, 33961781]; NCAPD3 (BioGRID) [PMID 26186194]; NCAPH2 (BioGRID) [PMID 26186194]; NDST2 (IntAct/BioGRID) [PMID 26186194, 28514442]; NEK4 (IntAct/BioGRID) [PMID 26186194, 28514442, 33961781]; NPW (BioGRID) [PMID 33961781]; NR1I2 (BioGRID) [PMID 21988832]; NRBP2 (IntAct/BioGRID) [PMID 32707033]; NTRK1 (IntAct/BioGRID) [PMID 35384245]; NTRK3 (IntAct/BioGRID) [PMID 35384245]; NUCB2 (BioGRID) [PMID 31536960]; P2RY6 (IntAct/BioGRID) [PMID 30833792]; PDIA4 (BioGRID) [PMID 34079125]; PLD2 (BioGRID) [PMID 26186194]; PLK4 (IntAct/BioGRID) [PMID 26496610]; POU5F1 (BioGRID) [PMID 26687479]; PPEF2 (IntAct/BioGRID) [PMID 27880917]; PPOX (BioGRID) [PMID 26186194]; PRPF40A (IntAct) [PMID 32814053]; PTPN18 (IntAct/BioGRID) [PMID 27880917]; PTPN22 (BioGRID) [PMID 27432908]; PTPRO (BioGRID) [PMID 27432908]; RAF1 (BioGRID) [PMID 36244648]; RAP1B (IntAct/BioGRID) [PMID 21900206].
SDF4 interacts with RBX1 (BioGRID) [PMID 30349055]; RCC1 (IntAct/BioGRID) [PMID 21900206]; RCN2 (BioGRID) [PMID 31536960]; RGPD5 (BioGRID) [PMID 26186194]; RGPD6 (BioGRID) [PMID 26186194]; RICTOR (IntAct/BioGRID) [PMID 26186194, 28514442, 33961781]; RIGI (BioGRID) [PMID 32513696]; RIPK4 (IntAct/BioGRID) [PMID 26972000]; RPA2 (IntAct/BioGRID) [PMID 21988832]; SEC61B (BioGRID) [PMID 34079125]; SERAC1 (BioGRID) [PMID 26186194]; SH2D3C (IntAct/BioGRID) [PMID 31980649]; SH3GLB1 (IntAct) [PMID 32814053]; SIMC1 (IntAct/BioGRID) [PMID 26186194, 28514442]; SLC15A3 (IntAct/BioGRID) [PMID 30833792]; SLC16A11 (IntAct) [PMID 28666119]; SLC25A14 (BioGRID) [PMID 33961781]; SLC25A16 (BioGRID) [PMID 26186194]; SLC25A30 (IntAct/BioGRID) [PMID 26186194, 28514442, 33961781]; SMC1A (BioGRID) [PMID 26186194]; SMC3 (IntAct/BioGRID) [PMID 26186194, 28514442]; SMG8 (BioGRID) [PMID 26186194, 33961781]; SMN1 (IntAct/BioGRID) [PMID 21900206]; SMN2 (IntAct/BioGRID) [PMID 21900206]; SNCA (IntAct/BioGRID) [PMID 21900206].
SDF4 interacts with SOCS6 (BioGRID) [PMID 28883622]; SPG7 (BioGRID) [PMID 26186194]; STARD3 (IntAct/BioGRID) [PMID 26186194, 28514442, 33961781]; SYNE3 (BioGRID) [PMID 34079125]; TAF1 (BioGRID) [PMID 31753913]; TES (BioGRID) [PMID 28378594]; TGOLN2 (BioGRID) [PMID 35696571]; THOC2 (IntAct/BioGRID) [PMID 26496610]; TK1 (IntAct/BioGRID) [PMID 21900206]; TMEM106B (BioGRID) [PMID 33545068]; TOP3B (BioGRID) [PMID 35748872]; TRIM14 (BioGRID) [PMID 29053956]; TRIM28 (BioGRID) [PMID 29955894]; TRIM33 (BioGRID) [PMID 31753913]; TRIM67 (BioGRID) [PMID 36215168]; TTC28 (IntAct/BioGRID) [PMID 26186194, 28514442, 33961781]; TTR (IntAct/BioGRID) [PMID 21900206]; TUBG1 (IntAct/BioGRID) [PMID 26496610]; USP12 (IntAct/BioGRID) [PMID 19615732]; VPS35 (BioGRID) [PMID 31536960]; VPS50 (IntAct/BioGRID) [PMID 26496610]; WIPI2 (IntAct) [PMID 20562859]; YWHAZ (IntAct/BioGRID) [PMID 26496610]; ZMYM2 (BioGRID) [PMID 26186194]; ZNF512B (BIND/IntAct/BioGRID) [PMID 15231748].
SDF4 interacts with ZRANB1 (BioGRID) [PMID 35944360].